Gene set: regulation of endocrine process
Species: Homo sapiens
Database: Harmonizome dataset GO Biological Process Annotations 2015
Description: Any process that modulates the frequency, rate or extent of an endocrine process, a process involving the secretion of or response to endocrine hormones. An endocrine hormone is a hormone released into the circulatory system. (Gene Ontology, GO_0044060)
Link: http://amigo.geneontology.org/amigo/term/GO:0044060
Set type: biological process

Genes (37):
- ADRB1 (adrenoceptor beta 1)
- BMP6 (bone morphogenetic protein 6)
- C1QTNF1 (C1q and TNF related 1)
- C1QTNF3 (C1q and TNF related 3)
- CRH (corticotropin releasing hormone)
- CRHBP (corticotropin releasing hormone binding protein)
- CRHR1 (corticotropin releasing hormone receptor 1)
- CRY1 (cryptochrome circadian regulator 1)
- F2R (coagulation factor II thrombin receptor)
- F2RL1 (F2R like trypsin receptor 1)
- GAL (galanin and GMAP prepropeptide)
- GALR1 (galanin receptor 1)
- GDF9 (growth differentiation factor 9)
- GHRL (ghrelin and obestatin prepropeptide)
- GJA5 (gap junction protein alpha 5)
- HCAR2 (hydroxycarboxylic acid receptor 2)
- IL1B (interleukin 1 beta)
- INHA (inhibin subunit alpha)
- INHBA (inhibin subunit beta A)
- INHBB (inhibin subunit beta B)
- LEP (leptin)
- NKX3-1 (NK3 homeobox 1)
- NPVF (neuropeptide VF precursor)
- OR51E2 (olfactory receptor family 51 subfamily E member 2)
- POMC (proopiomelanocortin)
- PTPN11 (protein tyrosine phosphatase non-receptor type 11)
- RAB11FIP1 (RAB11 family interacting protein 1)
- RAB11FIP3 (RAB11 family interacting protein 3)
- RAB11FIP5 (RAB11 family interacting protein 5)
- RAB8B (RAB8B, member RAS oncogene family)
- RETN (resistin)
- RUNX1 (RUNX family transcription factor 1)
- TAC1 (tachykinin precursor 1)
- TACR2 (tachykinin receptor 2)
- TMF1 (TATA element modulatory factor 1)
- UCN (urocortin)
- UCN2 (urocortin 2)
